GO term: glutaminase activity
Species: Schizosaccharomyces pombe
Database: Gene Ontology annotations
Description: Catalysis of the reaction: L-glutamine + H2O = L-glutamate + NH4+.
Identifier: GO:0004359
Parent terms: is a hydrolase activity, acting on carbon-nitrogen (but not peptide) bonds, in linear amides
Aspect: molecular function
Evidence codes: IBA biological aspect of ancestor; IEA electronic annotation; ISS sequence or structural similarity

Genes annotated directly (2):
- arg5 (arginine specific carbamoyl-phosphate synthase subunit Arg5): enables, ISS; IEA
- sno1 (glutamine aminotransferase subunit): contributes to, IBA | enables, IEA

Genes annotated directly: enables, IEA (4):
- gta1 (glutamyl-tRNA amidotransferase alpha subunit)
- his4 (imidazoleglycerol-phosphate synthase)
- qns1 (glutamine-dependent NAD(+) synthetase)
- ura1 (bifunctional carbamoyl-phosphate synthase/aspartate carbamoyltransferase Ura1)
